microRNA set: negative regulation of type II interferon production (GO:0032689)
Species: Rattus norvegicus
Database: miEAA, GO Annotations indirect mature

microRNAs (4):
rno-miR-181c-5p, rno-miR-27a-3p, rno-miR-199a-5p, rno-miR-141-3p
